TG(20:3(5Z,8Z,11Z)/18:1(9Z)/20:5(5Z,8Z,11Z,14Z,17Z))
Homo sapiens, Harmonizome dataset HMDB Metabolites of Enzymes

Link: http://www.hmdb.ca/metabolites/HMDB51063
Set type: metabolite
Association: protein-metabolite associations by manual literature curation
Measurement: association by literature curation

Genes (34):
APOA1, APOA4, APOA5, APOB, APOC3, APOE, CD36, CEL, CES1, CETP, CPT1A, CPT1B, CPT2, DGAT1, DGAT2, LIPA, LIPC, LIPE, LIPF, LIPG, LPL, MGLL, MOGAT1, MOGAT2, MOGAT3,
MTTP, P4HB, PLB1, PNLIP, PNLIPRP1, PNLIPRP2, PNPLA3, PNPLA4, SLC27A1
